Organism: Candida albicans SC5314
Source: Gene Ontology annotations
Aspect: molecular function
Evidence codes: IBA biological aspect of ancestor; IEA electronic annotation

Genes annotated directly (3):
- CAALFM_C404720WA: enables, IEA
- MIS11: enables, IBA
- MIS12 (Mis12p): enables, IEA; IBA

GO term: methylenetetrahydrofolate dehydrogenase (NADP+) activity
Catalysis of the reaction: (6R)-5,10-methylene-5,6,7,8-tetrahydrofolate + NADP+ = (6R)-5,10-methenyltetrahydrofolate + NADPH.
Identifier: GO:0004488
Parent terms: is a oxidoreductase activity, acting on the CH-NH group of donors, NAD or NADP as acceptor
